GO term: endoribonuclease inhibitor activity
Species: Macaca mulatta
Database: Gene Ontology annotations
Description: Binds to and stops, prevents or reduces the activity of endoribonuclease.
Identifier: GO:0060698
Parent terms: is a ribonuclease inhibitor activity
Aspect: molecular function
Evidence codes: IBA biological aspect of ancestor; IEA electronic annotation

Genes annotated directly (2):
- ABCE1 (ATP binding cassette subfamily E member 1): enables, IEA
- TMBIM6 (transmembrane BAX inhibitor motif containing 6): enables, IBA; IEA
